# HOMEZ (homeobox and leucine zipper encoding)

Organism: Homo sapiens
Source: ChEA3 tissue library, osteoblast
Content: genes co-expressed with the factor in samples of this tissue

Co-expressed genes (300):
OLAH, DFFA, ART4, SLC38A9, DDX11L9, SLC19A3, SULT1C4, TSPAN10, ABCC9, MARK4, SLC6A20, SLC22A20P, CPT2, AGBL4, H2BC6, KRT8P10, CIROZ, PLPP2, OPA3, KIF5A, PFN3, MED9, GPR37L1, SLCO1A2, TMEM239,
METTL2B, KRTAP10-7, PSPN, CTD-2110K23.1, SLC44A3-AS1, STEEP1, OR2AT4, AP000304.12, SCAND3, TBPL2, RP11-381O7.3, ZSCAN22, CARD11, SLC52A1, SPATS2, PEX11A, SEC14L6, MRLN, DOC2A, DAPP1, STXBP2, GUCY2D, TMEM154, CEACAM7, PEX26,
TRMT9B, MYO7A, FCHO1, VENTX, RP11-149F8.4, C4orf36, KIF6, MTCO1P25, HELB, OTUD6A, STAR, CXorf49, CXorf49B, SLC12A3, MTRFR, WHAMMP3, TTC7B, NLRP8, RP11-346C16.6, RP11-124D2.7, RP11-74M13.4, SLC12A5, KCNG4, MAG, GTF2E1,
AMDHD1, ASB18, NLRP5, PGPEP1, USP43, MGAT4C, FBXL18, ALDH8A1, NMNAT1, RP11-452D2.2, SIRPB1, NPAP1P3, STK31, CYP3A5, DENND2A, RPL29P25, NPAP1P6, TCEANC, ABCC11, DCDC1, CLNK, PDE6B, SKIDA1, CCL22, QPCTL,
LAT2, RP11-270M14.1, TFAP4, KIR2DL3, PPP1R10P1, TLR7, RP11-286N22.8, ONECUT3, AACS, CCDC198, LAMB4, HTR1E, OR4N1P, PRAMEF11, RETNLB, UCN3, PTCHD1, ZNF385A, RAX, ESCO1, RP11-192H23.4, RP11-1023L17.2, ZNF233, CAPN12, TMEM213,
C12orf76, HLA-DQA1, RSPH6A, SULT2A1, PELI3, TPSB2, OBSCN, DRD5P2, RP1-76C18.1, ABLIM3, GCNT2, ZNF785, AC016908.1, ADIPOR1P2, ANKRD26P3, CRYGEP, CTC-344H19.6, CTC-394G3.2, CTD-2026D23.1, HNRNPH3P1, MTND6P25, OR1D2, OR2AJ1, OR4F14P, OR5D13,
OR7A11P, OR7E85P, OR7H1P, OR8B12, RP11-197P3.1, RP11-307N16.7, RP11-758H6.1, RP11-796L2.1, RP4-775D17.1, SDHDP1, VN1R96P, XXBAC-BPG118E17.10, FABP6, SLC22A7, RPP14, RNASE10, GARIN3, RP11-302F12.2, PCDHA4, RP5-875O13.6, RPS2P45, PLIN5, CHST12, SALL1P1, CYP8B1,
DUX4L26, MOCS3, KRT2, LAX1, YBX1P7, CALB1, NOTCH4, IGKV1-33, RP11-116O11.2, CNGB1, AC079325.5, AP006294.2, C10orf120, CTD-3187F8.12, CYB5AP4, GLT6D1, KRTAP19-4, NMNAT1P2, NMS, OPN1MW3, OR4K6P, OR56A3, OR7A10, PRSS38, RARRES2P3,
RP11-112L18.1, RP11-447E20.1, RP11-53M11.5, RP11-548K12.9, SLC2AXP1, SPINT3, ATP10B, ZNF80, HHLA2, CSF3R, DNAJC19P6, GOLGA6L7, POTEA, TMEM120B, LINC02898, TMEM212, RP11-719K4.7, ICAM1, EVX2, TTYH1, WNT9B, CTB-52I2.3, RP11-794P6.2, RP11-795A2.2, SLA2,
FSIP2, PLA2G10, SPNS3, PPP1R26P4, PGM5P2, CNR2, PHLDB3, MPST, GBP4, HINFP, SPMIP8, BLK, DACT3, CDH7, SHF, MOBP, LHFPL4, SLC37A2, USP17L24, USP17L25, USP17L26, MEP1A, RP3-449O17.1, SLC7A5P2, OR2AT1P,
RDH16, ZNF793, KRT82, MRPS17P1, OR2T3, SLC4A1APP2, TAS1R2, MS4A4E, QPRT, TERB1, GUSBP2, LRRC57, RP11-766F14.2, HOXB1, POU5F1B, RP11-307A17.2, TNIP1, HBM, AIFM1P1, GADL1, TMC5, SPINK9, RNF222, GRAPL, RP3-492P14.2,
TRPC2, OR13H1, LSM3P2, OTUD4P1, TRIM73, MRPS5, ADGRD2, LLNLF-187D8.1, FTO, UNC80, ASB3, SLC19A4P, PGAM1P9, ZNF99, NOL9, RP11-188P8.3, MAPKBP1, DNAH2, AC019109.1, PDE6A, RP11-823P9.3, AC009060.1, CHST4, KRTAP13-3, NWD1
